cytokinin 7-beta-glucosyltransferase activity
Arabidopsis thaliana, Gene Ontology annotations

Catalysis of the reaction: 6-alkylaminopurine + UDP-D-glucose = 6-alkylamino-7-beta-D-glucosylpurine + H+ + UDP. This reaction is an N-glucosylation event.

Identifier: GO:0047807
Synonyms: cytokinin 7-b-glucosyltransferase activity
Parent terms: is a UDP-glucosyltransferase activity
Aspect: molecular function
Evidence codes: IDA direct assay

Genes annotated directly (2):
- UGT76C1 (UDP-glucosyl transferase 76C1): enables, IDA PMID:15342621
- UGT76C2 (UDP-glucosyl transferase 76C2): enables, IDA PMID:15342621
